Organism: Mus musculus
Source: Mouse Genome Informatics, Mammalian Phenotype annotations of single-gene genotypes

Genes whose perturbation gives this phenotype (8):
- Axin1 (axin 1): Axin1<Fu-ki>/Axin1<Fu-ki> PMID:18113441
- Brwd3 (bromodomain and WD repeat domain containing 3): Brwd3<Gt(RHA090)Byg>/Y
- Lrp6 (low density lipoprotein receptor-related protein 6): Lrp6<Gt(Ex187)Byg>/Lrp6<Gt(Ex187)Byg> PMID:11029008
- Mthfd1 (methylenetetrahydrofolate dehydrogenase (NADP+ dependent), methenyltetrahydrofolate cyclohydrolase, formyltetrahydrofolate synthase): Mthfd1<tm1.1Rzn>/Mthfd1<tm1.1Rzn> PMID:23704330
- nt (no turning deletion region): nt/nt PMID:9466889
- Ror2 (receptor tyrosine kinase-like orphan receptor 2): Ror2<tm1Ymi>/Ror2<tm1Ymi> PMID:14745966
- Tmed2 (transmembrane p24 trafficking protein 2): Tmed2<99J>/Tmed2<99J> PMID:20178780; Tmed2<99J>/Tmed2<Gt(PST809)Mfgc> PMID:20178780
- Trp63 (transformation related protein 63): Trp63<tm1Fmc>/Trp63<tm1Fmc> PMID:12368184

Phenotype: small tail bud
decreased size or area of the primordial region of the embryo that arises to form the tail of the adult
Identifier: MP:0012062
Synonyms: decreased tail bud size; reduced tail bud size
Parent terms: is a abnormal tail bud morphology
